microRNA: rno-miR-23a-5p
Species: Rattus norvegicus
Database: miRDB v6.0
Method: targets predicted by MirTarget, scored from 50 to 100; a score above 80 is most likely real

Predicted targets, score 80 to 90 (13):
- Abhd2 (abhydrolase domain containing 2, acylglycerol lipase)
- Adat1 (adenosine deaminase, tRNA-specific 1)
- Ap1b1 (adaptor related protein complex 1 subunit beta 1)
- Asah1 (N-acylsphingosine amidohydrolase 1)
- Ccnb1 (cyclin B1)
- Dph1 (diphthamide biosynthesis 1)
- Fcrl6 (Fc receptor-like 6)
- Fstl1 (follistatin-like 1)
- Kcnc4 (potassium voltage-gated channel subfamily C member 4)
- Otog (otogelin)
- Plppr2 (phospholipid phosphatase related 2)
- Slc30a4 (solute carrier family 30 member 4)
- Tmem140 (transmembrane protein 140)

Predicted targets, score 90 to 100 (5):
Mtmr4 Ablim3 Spryd7 Dazl Ppef1
